# oxidoreductase activity, acting on single donors with incorporation of molecular oxygen, incorporation of two atoms of oxygen

Organism: Rattus norvegicus
Source: Gene Ontology annotations
Aspect: molecular function
Evidence codes: IBA biological aspect of ancestor; IEA electronic annotation; ISO sequence orthology; ISS sequence or structural similarity

Catalysis of an oxidation-reduction (redox) reaction in which hydrogen or electrons are transferred from one donor, and two oxygen atoms is incorporated into a donor.

Genes annotated directly (6):
- Bco2 (beta-carotene oxygenase 2): enables, IEA; ISO
- Aloxe3 (arachidonate epidermal lipoxygenase 3): enables, ISS; ISO
- Ptgs1 (prostaglandin-endoperoxide synthase 1): enables, IBA
- Tmlhe (trimethyllysine hydroxylase, epsilon): enables, ISO
- Ptgs2 (prostaglandin-endoperoxide synthase 2): enables, IBA
- Alox12b (arachidonate 12-lipoxygenase, 12R type): enables, IEA; ISO

Genes annotated directly: enables, IEA (11):
- Ado (2-aminoethanethiol dioxygenase)
- Alox12 (arachidonate 12-lipoxygenase, 12S type)
- Alox12e (arachidonate 12-lipoxygenase, epidermal)
- Alox15 (arachidonate 15-lipoxygenase)
- Alox15b (arachidonate 15-lipoxygenase, type B)
- Alox5 (arachidonate 5-lipoxygenase)
- Bco1 (beta-carotene oxygenase 1)
- Cdo1 (cysteine dioxygenase type 1)
- Ido1 (indoleamine 2,3-dioxygenase 1)
- Ido2 (indoleamine 2,3-dioxygenase 2)
- Rpe65 (retinoid isomerohydrolase RPE65)

Shown not to apply (1):
- Aloxe3 : enables, ISO

Further genes annotated to more specific terms (9):
- Hpdl (4-hydroxyphenylpyruvate dioxygenase-like)
- Tdo2 (tryptophan 2,3-dioxygenase)
- Adi1 (acireductone dioxygenase 1)
- Ethe1 (ETHE1, persulfide dioxygenase)
- Pir (pirin)
- Hpd (4-hydroxyphenylpyruvate dioxygenase)
- Haao (3-hydroxyanthranilate 3,4-dioxygenase)
- Hgd (homogentisate 1, 2-dioxygenase)
- Alox5ap (arachidonate 5-lipoxygenase activating protein)

Identifier: GO:0016702
Parent terms: is a oxidoreductase activity, acting on single donors with incorporation of molecular oxygen; is a dioxygenase activity
Child terms with annotated genes: 3-hydroxyanthranilate 3,4-dioxygenase activity (1); beta-carotene 15,15'-dioxygenase activity (3); 4-hydroxyphenylpyruvate dioxygenase activity (2); arachidonate 5-lipoxygenase activity (2); arachidonate 12(S)-lipoxygenase activity (5); homogentisate 1,2-dioxygenase activity (1); L-tryptophan 2,3-dioxygenase activity (3); quercetin 2,3-dioxygenase activity (1); acireductone dioxygenase (Ni2+-requiring) activity (1); acireductone dioxygenase [iron(II)-requiring] activity (1); carotenoid dioxygenase activity (2); linoleate 13S-lipoxygenase activity (4); cysteine dioxygenase activity (1); indoleamine 2,3-dioxygenase activity (2); arachidonate 8(S)-lipoxygenase activity (2); arachidonate 8(R)-lipoxygenase activity (1); cysteamine dioxygenase activity (1); sulfur dioxygenase activity (1); arachidonate 15-lipoxygenase activity (4); 4-hydroxymandelate synthase activity (1); beta,beta-carotene-9',10'-cleaving oxygenase activity (1); arachidonate 12(R)-lipoxygenase activity (1); linoleate 9S-lipoxygenase activity (2)
